# C19orf52

Organism: Homo sapiens
Source: Enrichr library BioPlex 2017
Set type: proteins that physically interact with the named protein or belong to its complex
Resource: http://bioplex.hms.harvard.edu/

Genes (21):
AGK, ALOX15, CD79B, CHRNA9, CRACR2B, EDEM2, EIF3F, ERGIC3, FAF2, FAM131B, FAS, ITGB8, KLK11, MGRN1, PNPLA2, RBFOX2, SLC7A1, SRPRB, TOMM22, TOR1AIP2, VSIG4
